Organism: Homo sapiens
Source: DISEASES (Jensen lab), knowledge channel; confidence from 1 to 5

Genes annotated directly: confidence 5, MedlinePlus (7):
C3, CD46, CFB, CFH, CFHR5, CFI, THBD

Term: atypical hemolytic-uremic syndrome
A complement deficiency that is characterized by mechanical hemolytic anemia, thrombocytopenia, and renal dysfunction.
Identifier: DOID:0080301
Synonyms: atypical hemolytic-uremic syndromes; FAMILIAL ATYPICAL HEMOLYTIC-UREMIC SYNDROME; Nonenteropathic HUS; Non Shiga Like Toxin Associated HUS; Non Stx Hus
Parent terms: is a hemolytic-uremic syndrome; is a complement deficiency
